# Pentose phosphate pathway

Organism: Homo sapiens
Source: miEAA, KEGG mature

microRNAs (435):
hsa-miR-622 hsa-miR-657 hsa-miR-571 hsa-miR-6499-3p hsa-miR-554 hsa-miR-6851-5p hsa-miR-500a-3p hsa-miR-122-5p hsa-miR-1250-3p hsa-miR-526b-5p hsa-miR-4786-3p hsa-miR-30b-3p hsa-miR-6506-5p hsa-miR-548g-3p hsa-miR-2276-5p hsa-miR-32-5p hsa-miR-1234-3p hsa-miR-455-3p hsa-miR-664b-3p hsa-miR-6883-5p hsa-miR-29a-5p hsa-miR-363-3p hsa-miR-615-3p hsa-miR-7977 hsa-miR-640
hsa-miR-6779-3p hsa-miR-1251-5p hsa-miR-6848-3p hsa-miR-484 hsa-miR-4745-5p hsa-miR-6085 hsa-miR-330-5p hsa-miR-142-3p hsa-miR-548h-5p hsa-miR-1272 hsa-miR-1244 hsa-miR-3614-5p hsa-miR-4279 hsa-miR-4284 hsa-miR-6732-3p hsa-miR-6861-5p hsa-miR-6805-5p hsa-miR-6793-3p hsa-miR-129-1-3p hsa-miR-8089 hsa-miR-6776-5p hsa-miR-559 hsa-miR-4290 hsa-miR-4433a-3p hsa-miR-6850-3p
hsa-miR-4515 hsa-miR-6880-5p hsa-miR-5582-3p hsa-miR-1288-3p hsa-miR-4687-5p hsa-miR-4727-5p hsa-miR-3145-5p hsa-miR-873-5p hsa-miR-106a-5p hsa-miR-5089-5p hsa-miR-7-1-3p hsa-miR-6740-3p hsa-miR-548av-3p hsa-miR-331-3p hsa-miR-548ah-3p hsa-miR-541-3p hsa-miR-302e hsa-miR-376c-3p hsa-miR-579-3p hsa-miR-6895-3p hsa-miR-6848-5p hsa-miR-6791-3p hsa-miR-3134 hsa-miR-548b-5p hsa-miR-4298
hsa-miR-7107-5p hsa-miR-520c-3p hsa-miR-595 hsa-miR-3925-3p hsa-miR-197-3p hsa-miR-181a-5p hsa-miR-548c-5p hsa-miR-1262 hsa-miR-605-3p hsa-miR-19b-3p hsa-miR-6088 hsa-miR-4738-3p hsa-miR-3157-5p hsa-miR-8075 hsa-miR-892a hsa-miR-4726-3p hsa-miR-548ak hsa-miR-20b-5p hsa-miR-423-5p hsa-miR-30d-5p hsa-miR-508-5p hsa-miR-19a-3p hsa-miR-5007-5p hsa-miR-324-5p hsa-miR-6807-5p
hsa-miR-1302 hsa-miR-2467-3p hsa-miR-6738-5p hsa-miR-3678-3p hsa-miR-30c-5p hsa-miR-196b-3p hsa-miR-7114-5p hsa-miR-542-3p hsa-miR-93-5p hsa-miR-367-3p hsa-miR-548ah-5p hsa-miR-3609 hsa-miR-1296-5p hsa-miR-3622a-3p hsa-miR-6738-3p hsa-miR-142-5p hsa-miR-15a-5p hsa-miR-520e-3p hsa-miR-4478 hsa-miR-1227-3p hsa-miR-6876-5p hsa-miR-26b-5p hsa-miR-3155a hsa-miR-1269a hsa-miR-1281
hsa-miR-548j-3p hsa-miR-5699-3p hsa-miR-5000-5p hsa-miR-548a-5p hsa-miR-6794-3p hsa-miR-4639-3p hsa-miR-645 hsa-miR-504-3p hsa-miR-2277-3p hsa-miR-25-3p hsa-miR-4728-3p hsa-miR-548ab hsa-miR-1180-3p hsa-miR-519d-3p hsa-miR-5001-3p hsa-miR-6734-5p hsa-miR-92a-3p hsa-miR-3163 hsa-miR-375-3p hsa-miR-3664-5p hsa-miR-498-5p hsa-miR-376a-5p hsa-miR-27a-3p hsa-miR-548ap-5p hsa-miR-1179
hsa-miR-3934-5p hsa-miR-143-3p hsa-miR-193b-3p hsa-miR-5700 hsa-miR-3615 hsa-miR-1247-3p hsa-miR-4694-3p hsa-miR-650 hsa-miR-4283 hsa-miR-6747-3p hsa-miR-548aj-3p hsa-miR-346 hsa-miR-216a-3p hsa-miR-5571-5p hsa-miR-6769a-5p hsa-miR-764 hsa-miR-3689b-3p hsa-miR-1914-3p hsa-miR-3664-3p hsa-miR-520a-3p hsa-miR-4711-3p hsa-miR-6883-3p hsa-miR-548as-5p hsa-miR-433-3p hsa-miR-1301-3p
hsa-miR-4772-5p hsa-miR-4770 hsa-miR-6131 hsa-miR-4534 hsa-miR-324-3p hsa-miR-548x-3p hsa-miR-7847-3p hsa-miR-6785-5p hsa-miR-6813-5p hsa-miR-654-5p hsa-miR-150-5p hsa-miR-4685-5p hsa-miR-6500-3p hsa-miR-215-5p hsa-miR-6720-3p hsa-miR-548ar-5p hsa-miR-3613-3p hsa-miR-3622b-5p hsa-miR-320a-3p hsa-miR-373-3p hsa-miR-4787-5p hsa-miR-4266 hsa-miR-222-3p hsa-miR-6801-3p hsa-miR-548i
hsa-miR-3155b hsa-miR-20a-5p hsa-miR-200b-5p hsa-miR-3689a-3p hsa-miR-6736-5p hsa-miR-7113-5p hsa-miR-512-3p hsa-miR-4786-5p hsa-miR-30a-5p hsa-miR-196b-5p hsa-miR-767-5p hsa-miR-6727-3p hsa-miR-6749-3p hsa-miR-520d-5p hsa-miR-1199-5p hsa-miR-3612 hsa-miR-30b-5p hsa-miR-3929 hsa-miR-6830-5p hsa-miR-92a-2-5p hsa-miR-1304-3p hsa-miR-6829-3p hsa-miR-302d-3p hsa-miR-106b-5p hsa-miR-6818-3p
hsa-miR-10b-5p hsa-miR-4695-5p hsa-miR-20a-3p hsa-miR-128-3p hsa-miR-548j-5p hsa-miR-200a-5p hsa-miR-627-3p hsa-miR-1226-3p hsa-miR-505-5p hsa-miR-6082 hsa-miR-6843-3p hsa-miR-302c-3p hsa-miR-6812-3p hsa-miR-6779-5p hsa-miR-378a-5p hsa-miR-9-3p hsa-miR-192-5p hsa-miR-221-3p hsa-miR-454-5p hsa-miR-7-2-3p hsa-miR-552-3p hsa-miR-6515-3p hsa-miR-423-3p hsa-miR-4281 hsa-miR-3689c
hsa-miR-8055 hsa-miR-3667-3p hsa-miR-548w hsa-miR-4703-3p hsa-miR-877-3p hsa-miR-653-5p hsa-miR-151b hsa-miR-1273h-5p hsa-miR-5009-5p hsa-miR-520b-3p hsa-miR-148b-3p hsa-miR-4536-3p hsa-miR-30e-5p hsa-miR-4468 hsa-miR-4443 hsa-miR-4481 hsa-miR-6810-3p hsa-miR-561-5p hsa-miR-202-5p hsa-miR-548bb-5p hsa-miR-3665 hsa-miR-1225-3p hsa-miR-548ad-5p hsa-miR-377-5p hsa-miR-34a-5p
hsa-miR-6086 hsa-miR-6728-3p hsa-miR-483-3p hsa-miR-296-3p hsa-miR-1976 hsa-miR-6821-3p hsa-miR-124-3p hsa-miR-5690 hsa-miR-6836-3p hsa-miR-548am-3p hsa-miR-8058 hsa-miR-103a-2-5p hsa-miR-149-3p hsa-miR-6134 hsa-miR-6799-5p hsa-miR-4476 hsa-miR-6778-5p hsa-miR-5682 hsa-miR-302a-3p hsa-miR-6869-5p hsa-let-7e-5p hsa-miR-4740-5p hsa-miR-3689d hsa-miR-4708-5p hsa-miR-6845-3p
hsa-miR-4648 hsa-miR-3184-5p hsa-miR-668-5p hsa-miR-92b-3p hsa-miR-548aq-3p hsa-miR-7106-5p hsa-miR-548y hsa-miR-151a-5p hsa-miR-548ae-5p hsa-miR-372-3p hsa-miR-4421 hsa-miR-548o-5p hsa-miR-196a-3p hsa-miR-1269b hsa-miR-548ay-5p hsa-miR-25-5p hsa-miR-3622a-5p hsa-miR-548aq-5p hsa-miR-129-5p hsa-miR-760 hsa-miR-4252 hsa-miR-6840-3p hsa-miR-6777-3p hsa-miR-676-5p hsa-miR-619-5p
hsa-miR-4485-5p hsa-miR-5002-5p hsa-miR-302b-3p hsa-miR-6871-3p hsa-miR-4722-3p hsa-miR-27b-3p hsa-miR-3622b-3p hsa-miR-524-5p hsa-miR-548au-5p hsa-miR-4768-3p hsa-miR-186-3p hsa-miR-6764-5p hsa-miR-4684-5p hsa-miR-4524a-3p hsa-miR-4318 hsa-miR-23b-3p hsa-miR-4797-5p hsa-miR-92b-5p hsa-miR-1233-5p hsa-miR-10a-5p hsa-miR-16-5p hsa-miR-544a hsa-miR-6165 hsa-miR-129-2-3p hsa-miR-7703
hsa-miR-7110-3p hsa-miR-206 hsa-miR-6734-3p hsa-miR-4779 hsa-miR-593-3p hsa-miR-670-3p hsa-miR-6890-3p hsa-miR-18a-3p hsa-miR-1470 hsa-miR-6798-5p hsa-miR-658 hsa-miR-1229-3p hsa-miR-6760-3p hsa-miR-517-5p hsa-miR-4497 hsa-miR-378a-3p hsa-miR-6769b-5p hsa-miR-6892-3p hsa-miR-34b-3p hsa-miR-335-5p hsa-let-7b-5p hsa-miR-526b-3p hsa-miR-125a-3p hsa-miR-26a-5p hsa-miR-940
hsa-miR-548d-5p hsa-miR-5590-3p hsa-miR-15b-5p hsa-miR-548ae-3p hsa-miR-2116-3p hsa-miR-193b-5p hsa-miR-6837-5p hsa-miR-671-5p hsa-miR-24-3p hsa-miR-5194 hsa-miR-6846-5p hsa-miR-1182 hsa-miR-4793-3p hsa-miR-4693-5p hsa-miR-339-5p hsa-miR-149-5p hsa-miR-4728-5p hsa-miR-661 hsa-miR-125a-5p hsa-miR-3663-5p hsa-miR-493-3p hsa-miR-4796-3p hsa-miR-942-5p hsa-miR-6881-3p hsa-miR-6790-3p
hsa-miR-1915-3p hsa-miR-520d-3p hsa-miR-8082 hsa-miR-195-5p hsa-miR-6069 hsa-miR-6780a-5p hsa-miR-106b-3p hsa-miR-153-5p hsa-miR-665 hsa-miR-585-5p hsa-miR-5193 hsa-miR-548am-5p hsa-miR-510-3p hsa-miR-17-5p hsa-miR-133a-3p hsa-miR-6516-5p hsa-miR-6831-3p hsa-miR-374c-3p hsa-miR-4701-3p hsa-miR-513a-5p hsa-miR-642a-5p hsa-miR-935 hsa-miR-6867-5p hsa-miR-1178-5p hsa-miR-191-5p
hsa-miR-3681-3p hsa-miR-1-3p hsa-miR-4319 hsa-miR-1322 hsa-miR-4691-3p hsa-miR-1260b hsa-miR-125b-5p hsa-miR-7106-3p hsa-miR-6751-3p hsa-miR-4772-3p
